Organism: Mus musculus
Source: miEAA, GO Annotations indirect mature

microRNAs (11):
- mmu-miR-374c-5p
- mmu-miR-466f-3p
- mmu-miR-374b-5p
- mmu-miR-410-3p
- mmu-miR-129-5p
- mmu-miR-324-3p
- mmu-miR-344d-3p
- mmu-miR-450b-5p
- mmu-miR-369-3p
- mmu-miR-344e-3p
- mmu-miR-298-5p

microRNA set: rRNA (adenine-N6,N6-)-dimethyltransferase activity (GO:0000179)
